Organism: Homo sapiens
Source: Rat Genome Database disease ontology annotations
Evidence codes: IAGP association of genotype and phenotype

Genes annotated directly (1):
- TWNK (twinkle mtDNA helicase): IAGP from OMIM; IAGP from ClinVar PMID:18593709; IAGP from ClinVar PMID:25355836; 3 more

Disease: Perrault Syndrome 5
Identifier: DOID:9000124
Synonyms: PRLTS5
Parent terms: is a Perrault syndrome
